# Adipocytokine signaling pathway

Organism: Homo sapiens
Source: miEAA, KEGG mature

microRNAs (1027):
hsa-miR-3652 hsa-miR-1288-5p hsa-miR-151a-3p hsa-miR-148a-5p hsa-miR-495-3p hsa-miR-126-3p hsa-miR-4500 hsa-miR-3126-5p hsa-miR-6859-5p hsa-miR-3666 hsa-miR-6756-5p hsa-miR-6077 hsa-miR-154-5p hsa-miR-138-2-3p hsa-miR-5582-5p hsa-miR-424-5p hsa-miR-519b-3p hsa-miR-1229-3p hsa-miR-548h-3p hsa-miR-511-3p hsa-miR-6780a-3p hsa-miR-153-5p hsa-miR-5011-5p hsa-miR-361-5p hsa-miR-3127-3p
hsa-miR-6853-3p hsa-miR-4294 hsa-miR-512-3p hsa-miR-7977 hsa-miR-6887-5p hsa-miR-1233-5p hsa-miR-542-3p hsa-miR-6822-5p hsa-miR-6805-5p hsa-miR-766-3p hsa-miR-4446-5p hsa-miR-548az-5p hsa-miR-4793-5p hsa-miR-302d-3p hsa-miR-6887-3p hsa-miR-4755-3p hsa-miR-664a-3p hsa-miR-4709-3p hsa-miR-365b-3p hsa-miR-8072 hsa-miR-652-3p hsa-miR-6856-3p hsa-miR-128-3p hsa-miR-3121-5p hsa-miR-4267
hsa-miR-4487 hsa-miR-4531 hsa-miR-432-5p hsa-miR-431-5p hsa-miR-6749-3p hsa-miR-4519 hsa-miR-193a-5p hsa-miR-6086 hsa-miR-4282 hsa-miR-193b-3p hsa-miR-4330 hsa-miR-4777-3p hsa-miR-425-3p hsa-miR-149-5p hsa-miR-6165 hsa-miR-3165 hsa-miR-548aj-3p hsa-miR-1307-3p hsa-miR-544b hsa-miR-16-2-3p hsa-miR-508-5p hsa-miR-326 hsa-miR-6737-3p hsa-miR-520a-5p hsa-miR-196a-5p
hsa-miR-3183 hsa-miR-205-5p hsa-miR-544a hsa-miR-483-3p hsa-miR-4775 hsa-miR-519c-3p hsa-miR-6878-5p hsa-miR-1236-3p hsa-miR-766-5p hsa-miR-3613-3p hsa-miR-6819-5p hsa-miR-23b-3p hsa-miR-124-5p hsa-miR-144-5p hsa-miR-215-3p hsa-miR-4776-3p hsa-miR-8084 hsa-miR-3671 hsa-miR-4277 hsa-miR-6814-5p hsa-miR-190a-3p hsa-miR-2467-3p hsa-miR-5692b hsa-miR-410-3p hsa-miR-6752-3p
hsa-miR-8059 hsa-miR-3162-5p hsa-miR-4505 hsa-miR-507 hsa-miR-30d-5p hsa-miR-10b-5p hsa-miR-616-3p hsa-miR-4284 hsa-miR-3190-3p hsa-miR-3916 hsa-miR-185-3p hsa-miR-4755-5p hsa-miR-96-3p hsa-miR-5692c hsa-miR-548a-3p hsa-miR-1226-5p hsa-miR-4477a hsa-miR-6758-5p hsa-miR-3188 hsa-miR-8064 hsa-miR-586 hsa-miR-486-3p hsa-miR-4300 hsa-miR-4664-5p hsa-miR-10a-5p
hsa-miR-371a-5p hsa-miR-4635 hsa-miR-30a-5p hsa-miR-3622b-3p hsa-miR-6847-3p hsa-miR-4469 hsa-miR-551b-5p hsa-miR-548t-3p hsa-miR-4651 hsa-miR-4293 hsa-miR-6846-5p hsa-miR-6768-3p hsa-miR-501-5p hsa-miR-6881-3p hsa-miR-5006-5p hsa-miR-215-5p hsa-miR-450a-1-3p hsa-miR-124-3p hsa-miR-15b-5p hsa-miR-3180-3p hsa-miR-1290 hsa-miR-4797-3p hsa-miR-4423-5p hsa-miR-4446-3p hsa-miR-203a-3p
hsa-miR-6793-3p hsa-miR-4258 hsa-miR-4733-3p hsa-miR-183-5p hsa-miR-6826-5p hsa-miR-3913-3p hsa-miR-641 hsa-miR-6765-5p hsa-miR-3158-5p hsa-miR-568 hsa-miR-590-3p hsa-let-7d-5p hsa-miR-1272 hsa-miR-302c-3p hsa-miR-378c hsa-miR-8485 hsa-miR-4789-5p hsa-miR-18a-3p hsa-miR-650 hsa-miR-3908 hsa-miR-27a-5p hsa-miR-3662 hsa-miR-362-3p hsa-miR-4270 hsa-miR-3116
hsa-miR-4296 hsa-miR-6834-5p hsa-miR-375-3p hsa-miR-21-3p hsa-miR-6771-3p hsa-miR-4765 hsa-miR-595 hsa-miR-6511a-5p hsa-miR-8082 hsa-miR-539-3p hsa-miR-146a-3p hsa-miR-3678-5p hsa-miR-1200 hsa-miR-3940-3p hsa-miR-7856-5p hsa-miR-3141 hsa-miR-548x-3p hsa-miR-6871-3p hsa-miR-539-5p hsa-miR-665 hsa-miR-340-5p hsa-miR-520b-3p hsa-miR-3960 hsa-miR-30b-5p hsa-miR-96-5p
hsa-miR-19b-3p hsa-miR-6769a-3p hsa-miR-30e-5p hsa-miR-4455 hsa-miR-642b-5p hsa-miR-181a-5p hsa-miR-4536-5p hsa-miR-410-5p hsa-miR-1305 hsa-miR-1296-5p hsa-miR-127-5p hsa-miR-130b-3p hsa-miR-422a hsa-miR-5699-3p hsa-miR-363-5p hsa-miR-548bb-3p hsa-miR-1250-3p hsa-miR-4795-3p hsa-let-7c-5p hsa-miR-548ap-3p hsa-miR-642a-5p hsa-miR-5589-5p hsa-miR-342-3p hsa-miR-8060 hsa-miR-3135b
hsa-miR-3198 hsa-miR-6779-5p hsa-miR-16-5p hsa-miR-9-5p hsa-miR-4278 hsa-miR-548aa hsa-miR-126-5p hsa-miR-369-3p hsa-miR-4324 hsa-miR-892c-3p hsa-miR-193a-3p hsa-miR-4438 hsa-miR-6825-5p hsa-miR-5582-3p hsa-miR-378e hsa-miR-33a-5p hsa-miR-607 hsa-miR-6870-3p hsa-miR-6506-5p hsa-miR-7158-5p hsa-miR-302b-3p hsa-miR-30c-2-3p hsa-miR-4662b hsa-miR-520c-3p hsa-miR-182-5p
hsa-miR-920 hsa-miR-1225-3p hsa-miR-200b-3p hsa-miR-6854-5p hsa-miR-4771 hsa-miR-637 hsa-miR-661 hsa-miR-1304-3p hsa-miR-3119 hsa-miR-450b-5p hsa-miR-152-3p hsa-miR-5089-5p hsa-miR-99b-5p hsa-miR-3125 hsa-miR-208a-3p hsa-miR-9500 hsa-miR-4668-5p hsa-miR-6737-5p hsa-miR-4254 hsa-miR-6840-3p hsa-miR-2909 hsa-miR-6811-3p hsa-miR-4779 hsa-miR-298 hsa-miR-1-3p
hsa-miR-548z hsa-miR-6736-3p hsa-miR-1262 hsa-miR-619-5p hsa-miR-378f hsa-miR-125b-2-3p hsa-miR-1291 hsa-miR-4480 hsa-miR-106a-5p hsa-miR-146a-5p hsa-miR-4795-5p hsa-miR-4441 hsa-miR-6778-3p hsa-miR-6817-5p hsa-miR-1281 hsa-miR-5680 hsa-miR-519e-5p hsa-miR-6838-5p hsa-miR-130a-3p hsa-miR-99a-5p hsa-miR-6720-5p hsa-miR-513c-5p hsa-miR-552-5p hsa-miR-574-3p hsa-miR-30b-3p
hsa-miR-185-5p hsa-miR-4468 hsa-miR-569 hsa-miR-3689c hsa-miR-4473 hsa-miR-6745 hsa-miR-6747-3p hsa-miR-323a-3p hsa-miR-6852-3p hsa-miR-451b hsa-miR-4753-3p hsa-miR-302c-5p hsa-miR-6781-5p hsa-miR-4767 hsa-miR-6072 hsa-miR-5584-5p hsa-miR-1292-5p hsa-miR-7110-3p hsa-miR-4306 hsa-miR-448 hsa-miR-2681-5p hsa-miR-4721 hsa-miR-6810-3p hsa-miR-2116-3p hsa-miR-670-3p
hsa-miR-1237-5p hsa-miR-4749-3p hsa-miR-6744-3p hsa-miR-497-3p hsa-miR-623 hsa-miR-675-3p hsa-miR-877-3p hsa-miR-548e-5p hsa-miR-494-3p hsa-miR-7847-3p hsa-miR-7111-5p hsa-miR-499a-5p hsa-miR-4268 hsa-miR-5584-3p hsa-miR-6734-3p hsa-miR-6884-5p hsa-miR-338-3p hsa-miR-141-3p hsa-miR-21-5p hsa-miR-4657 hsa-miR-378h hsa-miR-15a-5p hsa-miR-1185-1-3p hsa-miR-3911 hsa-miR-5698
hsa-miR-628-5p hsa-miR-6807-5p hsa-miR-518c-5p hsa-miR-935 hsa-miR-5696 hsa-miR-211-5p hsa-miR-4488 hsa-miR-7702 hsa-miR-4510 hsa-miR-4448 hsa-miR-6789-3p hsa-miR-3064-5p hsa-miR-382-3p hsa-miR-1284 hsa-miR-526b-3p hsa-miR-4433a-3p hsa-miR-3191-5p hsa-miR-4647 hsa-miR-4695-5p hsa-miR-3161 hsa-miR-488-3p hsa-miR-186-5p hsa-miR-599 hsa-miR-421 hsa-miR-154-3p
hsa-miR-4742-3p hsa-miR-4769-3p hsa-miR-330-5p hsa-miR-6893-3p hsa-miR-7151-5p hsa-miR-548as-3p hsa-miR-6882-3p hsa-miR-371b-5p hsa-miR-425-5p hsa-miR-378d hsa-miR-6764-5p hsa-miR-224-5p hsa-miR-4426 hsa-miR-4724-5p hsa-miR-4804-3p hsa-miR-615-3p hsa-miR-4644 hsa-miR-496 hsa-miR-6748-3p hsa-miR-302a-3p hsa-miR-4485-5p hsa-miR-567 hsa-miR-4524a-5p hsa-miR-6741-3p hsa-miR-4526
hsa-miR-6870-5p hsa-miR-324-3p hsa-miR-371b-3p hsa-miR-6849-3p hsa-miR-5572 hsa-miR-6754-3p hsa-miR-3173-3p hsa-miR-3064-3p hsa-miR-548ah-3p hsa-miR-4698 hsa-miR-3124-3p hsa-miR-4768-5p hsa-miR-4653-5p hsa-miR-367-5p hsa-miR-320e hsa-miR-6785-5p hsa-miR-342-5p hsa-miR-574-5p hsa-miR-6873-5p hsa-miR-4458 hsa-miR-548f-3p hsa-miR-5586-3p hsa-miR-1253 hsa-miR-139-5p hsa-miR-708-3p
hsa-miR-922 hsa-miR-519d-3p hsa-miR-510-3p hsa-miR-339-3p hsa-miR-3199 hsa-miR-6885-5p hsa-miR-6778-5p hsa-miR-4311 hsa-miR-216b-5p hsa-miR-8085 hsa-miR-519a-3p hsa-miR-147a hsa-miR-4685-5p hsa-miR-5193 hsa-miR-202-5p hsa-miR-2276-5p hsa-miR-337-3p hsa-miR-3689a-3p hsa-miR-212-5p hsa-miR-130b-5p hsa-miR-5681a hsa-miR-500a-5p hsa-miR-6754-5p hsa-miR-4264 hsa-miR-29b-1-5p
hsa-miR-548d-3p hsa-miR-6824-3p hsa-miR-6809-3p hsa-miR-4325 hsa-miR-7106-5p hsa-miR-4279 hsa-miR-7152-5p hsa-miR-548t-5p hsa-miR-27a-3p hsa-miR-487a-3p hsa-miR-4467 hsa-miR-329-5p hsa-miR-578 hsa-miR-212-3p hsa-miR-145-5p hsa-miR-1224-3p hsa-miR-7845-5p hsa-miR-6719-3p hsa-miR-708-5p hsa-miR-660-3p hsa-miR-873-5p hsa-miR-3680-3p hsa-miR-15a-3p hsa-miR-218-5p hsa-miR-6130
hsa-miR-221-3p hsa-miR-4299 hsa-miR-503-5p hsa-miR-4436a hsa-miR-7844-5p hsa-miR-887-5p hsa-miR-3162-3p hsa-miR-3196 hsa-miR-378b hsa-miR-26b-5p hsa-miR-1286 hsa-miR-5196-3p hsa-miR-509-3-5p hsa-miR-616-5p hsa-miR-454-3p hsa-miR-5002-3p hsa-miR-520h hsa-miR-4667-3p hsa-miR-4772-3p hsa-miR-618 hsa-miR-106a-3p hsa-miR-146b-5p hsa-miR-6855-5p hsa-miR-4666b hsa-miR-17-5p
hsa-miR-26b-3p hsa-miR-3122 hsa-miR-548ac hsa-miR-1324 hsa-miR-548e-3p hsa-miR-759 hsa-miR-525-5p hsa-miR-6127 hsa-miR-204-5p hsa-let-7b-5p hsa-miR-3622a-3p hsa-miR-6842-3p hsa-let-7f-5p hsa-miR-27b-3p hsa-miR-373-3p hsa-miR-6806-3p hsa-miR-195-5p hsa-miR-4768-3p hsa-miR-7162-3p hsa-miR-4659b-3p hsa-miR-1321 hsa-miR-4322 hsa-let-7e-5p hsa-miR-4747-3p hsa-miR-142-3p
hsa-miR-3938 hsa-miR-150-5p hsa-miR-6877-5p hsa-miR-4638-5p hsa-miR-383-3p hsa-miR-489-3p hsa-miR-4729 hsa-miR-8062 hsa-miR-302e hsa-miR-744-5p hsa-miR-520e-3p hsa-miR-3154 hsa-miR-7154-5p hsa-miR-6856-5p hsa-miR-485-3p hsa-miR-132-3p hsa-miR-7855-5p hsa-miR-4320 hsa-miR-4252 hsa-miR-3667-3p hsa-miR-338-5p hsa-miR-4778-3p hsa-miR-4323 hsa-miR-433-3p hsa-miR-548n
hsa-miR-520d-5p hsa-miR-6867-5p hsa-miR-5586-5p hsa-miR-192-3p hsa-miR-4756-5p hsa-miR-129-5p hsa-miR-5580-3p hsa-miR-3163 hsa-miR-6883-5p hsa-miR-137-3p hsa-miR-1915-3p hsa-miR-6504-5p hsa-miR-548an hsa-miR-505-3p hsa-miR-1298-5p hsa-miR-514b-5p hsa-miR-4504 hsa-miR-378i hsa-miR-151a-5p hsa-miR-346 hsa-miR-4753-5p hsa-miR-92a-3p hsa-miR-548am-3p hsa-miR-3166 hsa-miR-136-3p
hsa-miR-3928-5p hsa-miR-374a-5p hsa-miR-6129 hsa-miR-524-5p hsa-miR-3919 hsa-miR-591 hsa-miR-324-5p hsa-miR-6795-5p hsa-miR-502-5p hsa-miR-151b hsa-miR-199a-3p hsa-miR-3189-5p hsa-miR-92b-5p hsa-miR-515-5p hsa-miR-6716-5p hsa-miR-4329 hsa-miR-6734-5p hsa-miR-1206 hsa-miR-5088-3p hsa-miR-6892-3p hsa-miR-520a-3p hsa-miR-135a-5p hsa-miR-223-5p hsa-miR-4761-5p hsa-miR-4676-3p
hsa-miR-548d-5p hsa-miR-3613-5p hsa-miR-7113-5p hsa-miR-484 hsa-miR-6851-3p hsa-miR-8061 hsa-miR-4265 hsa-miR-6780a-5p hsa-miR-4450 hsa-miR-374b-5p hsa-miR-6729-3p hsa-miR-6727-3p hsa-miR-1260a hsa-miR-214-5p hsa-miR-301b-3p hsa-miR-328-5p hsa-miR-6768-5p hsa-miR-93-3p hsa-miR-495-5p hsa-miR-6812-5p hsa-miR-891a-5p hsa-miR-206 hsa-miR-4762-5p hsa-miR-3180-5p hsa-miR-5100
hsa-miR-30c-1-3p hsa-miR-527 hsa-miR-223-3p hsa-miR-887-3p hsa-miR-497-5p hsa-miR-200a-3p hsa-miR-557 hsa-miR-6884-3p hsa-miR-34a-5p hsa-miR-30c-5p hsa-miR-377-5p hsa-miR-4723-3p hsa-miR-6817-3p hsa-miR-1295b-3p hsa-miR-22-3p hsa-miR-4725-5p hsa-miR-4251 hsa-miR-3914 hsa-miR-6074 hsa-miR-5699-5p hsa-miR-526b-5p hsa-miR-301a-3p hsa-miR-3929 hsa-miR-4757-5p hsa-miR-4286
hsa-miR-1289 hsa-miR-3190-5p hsa-miR-509-5p hsa-miR-2054 hsa-miR-1273h-5p hsa-miR-6516-3p hsa-miR-4713-5p hsa-miR-513b-5p hsa-miR-6133 hsa-miR-4726-3p hsa-miR-4715-3p hsa-miR-6765-3p hsa-miR-4734 hsa-miR-4524a-3p hsa-miR-655-5p hsa-miR-6740-3p hsa-miR-518a-5p hsa-miR-3942-5p hsa-miR-4516 hsa-miR-548aj-5p hsa-miR-191-5p hsa-miR-1277-5p hsa-miR-558 hsa-miR-4745-3p hsa-miR-1910-3p
hsa-miR-455-5p hsa-miR-4649-3p hsa-miR-8078 hsa-miR-18a-5p hsa-miR-5006-3p hsa-miR-6500-3p hsa-miR-301a-5p hsa-miR-4731-3p hsa-miR-6818-5p hsa-miR-6797-3p hsa-miR-5703 hsa-miR-188-5p hsa-miR-5008-3p hsa-miR-1322 hsa-miR-6514-3p hsa-miR-6076 hsa-miR-6845-3p hsa-miR-6829-5p hsa-miR-4517 hsa-miR-580-5p hsa-miR-1298-3p hsa-miR-573 hsa-miR-4310 hsa-miR-612 hsa-miR-6837-5p
hsa-miR-4689 hsa-miR-6726-5p hsa-miR-3921 hsa-miR-184 hsa-miR-7159-3p hsa-miR-5585-3p hsa-miR-4720-3p hsa-miR-1273h-3p hsa-miR-888-5p hsa-miR-6788-5p hsa-miR-4722-3p hsa-miR-4723-5p hsa-miR-4760-5p hsa-miR-26a-5p hsa-miR-548ae-3p hsa-miR-19a-3p hsa-miR-429 hsa-miR-365b-5p hsa-miR-874-3p hsa-miR-4789-3p hsa-miR-143-3p hsa-miR-1-5p hsa-miR-6766-5p hsa-miR-105-5p hsa-miR-6873-3p
hsa-miR-1261 hsa-miR-1538 hsa-miR-365a-5p hsa-miR-548aq-3p hsa-miR-451a hsa-miR-6878-3p hsa-miR-6772-3p hsa-miR-508-3p hsa-miR-5787 hsa-miR-3976 hsa-miR-3160-3p hsa-miR-6848-5p hsa-miR-4716-3p hsa-miR-378a-3p hsa-miR-199a-5p hsa-miR-3149 hsa-miR-3690 hsa-miR-6875-3p hsa-miR-6732-5p hsa-miR-148b-3p hsa-miR-4784 hsa-miR-4786-5p hsa-miR-3913-5p hsa-miR-4727-5p hsa-miR-6770-5p
hsa-miR-3187-3p hsa-miR-548g-5p hsa-miR-3943 hsa-miR-3120-3p hsa-miR-197-3p hsa-miR-3074-5p hsa-miR-6816-5p hsa-miR-4524b-3p hsa-miR-3170 hsa-miR-6869-3p hsa-miR-532-3p hsa-miR-2861 hsa-miR-6515-3p hsa-miR-6890-3p hsa-miR-4471 hsa-miR-100-5p hsa-miR-9-3p hsa-miR-4766-3p hsa-miR-6875-5p hsa-miR-1249-5p hsa-miR-4704-3p hsa-miR-122b-3p hsa-miR-373-5p hsa-miR-8063 hsa-miR-4797-5p
hsa-let-7a-5p hsa-miR-6782-3p hsa-miR-1303 hsa-miR-423-3p hsa-miR-2276-3p hsa-miR-644a hsa-miR-6799-5p hsa-miR-549a-3p hsa-miR-6514-5p hsa-miR-301b-5p hsa-miR-4659a-3p hsa-miR-6883-3p hsa-miR-596 hsa-miR-500b-3p hsa-miR-6762-3p hsa-miR-4495 hsa-miR-4717-5p hsa-miR-3130-3p hsa-miR-4682 hsa-miR-374b-3p hsa-miR-376a-5p hsa-miR-101-3p hsa-miR-140-3p hsa-miR-106b-5p hsa-miR-20a-5p
hsa-miR-4295 hsa-miR-877-5p hsa-miR-92a-1-5p hsa-miR-5008-5p hsa-miR-6083 hsa-miR-7703 hsa-miR-4260 hsa-miR-187-3p hsa-miR-561-3p hsa-miR-320a-3p hsa-miR-145-3p hsa-miR-6081 hsa-miR-4703-5p hsa-let-7g-5p hsa-miR-4731-5p hsa-miR-4434 hsa-miR-125a-5p hsa-miR-4724-3p hsa-miR-335-3p hsa-miR-297 hsa-miR-4714-5p hsa-miR-374a-3p hsa-miR-329-3p hsa-miR-4710 hsa-miR-1178-3p
hsa-miR-4309 hsa-miR-214-3p hsa-miR-4728-5p hsa-miR-580-3p hsa-miR-8056 hsa-miR-3616-5p hsa-miR-6750-5p hsa-miR-4534 hsa-miR-1297 hsa-miR-6833-3p hsa-miR-4757-3p hsa-miR-545-3p hsa-miR-330-3p hsa-miR-133b hsa-miR-20b-5p hsa-miR-103a-3p hsa-miR-412-3p hsa-miR-6866-3p hsa-miR-3692-3p hsa-miR-6507-5p hsa-miR-4421 hsa-miR-6757-5p hsa-miR-4430 hsa-miR-6886-3p hsa-miR-4684-5p
hsa-miR-520g-3p hsa-miR-452-5p hsa-miR-5591-5p hsa-miR-29c-3p hsa-miR-4530 hsa-miR-488-5p hsa-miR-3678-3p hsa-miR-7854-3p hsa-miR-202-3p hsa-miR-216a-5p hsa-miR-4638-3p hsa-miR-3909 hsa-miR-5002-5p hsa-miR-485-5p hsa-miR-646 hsa-miR-6730-3p hsa-miR-16-1-3p hsa-miR-138-5p hsa-miR-3612 hsa-miR-577 hsa-miR-664b-3p hsa-miR-6761-5p hsa-miR-1260b hsa-miR-1185-2-3p hsa-miR-4482-3p
hsa-miR-6812-3p hsa-miR-6867-3p hsa-miR-520d-3p hsa-miR-520f-3p hsa-miR-4793-3p hsa-miR-548f-5p hsa-miR-6731-5p hsa-miR-6746-5p hsa-miR-381-3p hsa-miR-3617-5p hsa-miR-4781-3p hsa-miR-4801 hsa-miR-6769b-3p hsa-miR-6756-3p hsa-miR-144-3p hsa-miR-29a-3p hsa-miR-122-5p hsa-miR-4707-3p hsa-miR-24-3p hsa-miR-372-3p hsa-miR-6833-5p hsa-miR-504-3p hsa-miR-331-3p hsa-miR-1267 hsa-miR-3941
hsa-miR-6880-5p hsa-miR-6866-5p hsa-miR-548j-3p hsa-miR-409-3p hsa-miR-222-3p hsa-miR-299-3p hsa-miR-192-5p hsa-miR-1234-3p hsa-miR-6760-5p hsa-miR-4257 hsa-miR-4478 hsa-miR-148a-3p hsa-miR-181b-5p hsa-miR-33b-5p hsa-miR-3658 hsa-miR-548x-5p hsa-miR-200c-3p hsa-miR-604 hsa-miR-149-3p hsa-miR-23a-3p hsa-miR-6891-5p hsa-miR-6501-5p hsa-miR-3134 hsa-miR-195-3p hsa-miR-378a-5p
hsa-miR-3150b-3p hsa-miR-384 hsa-miR-7111-3p hsa-miR-4465 hsa-miR-7515 hsa-miR-942-5p hsa-miR-194-3p hsa-miR-335-5p hsa-miR-548s hsa-miR-186-3p hsa-miR-6794-5p hsa-miR-1181 hsa-miR-4660 hsa-miR-4758-3p hsa-miR-5692a hsa-miR-32-3p hsa-miR-579-3p hsa-miR-4719 hsa-miR-548ar-3p hsa-miR-196b-5p hsa-miR-629-3p hsa-miR-4280 hsa-miR-3650 hsa-miR-3689d hsa-miR-4418
hsa-miR-1304-5p hsa-miR-1914-5p hsa-miR-3180 hsa-miR-1468-3p hsa-miR-548aw hsa-miR-6747-5p hsa-miR-4524b-5p hsa-miR-6797-5p hsa-miR-7160-5p hsa-miR-6512-3p hsa-miR-3664-3p hsa-miR-5697 hsa-miR-4529-5p hsa-miR-1827 hsa-miR-365a-3p hsa-miR-125b-5p hsa-miR-4739 hsa-miR-625-3p hsa-miR-7-5p hsa-miR-4491 hsa-miR-6503-3p hsa-miR-8052 hsa-miR-6851-5p hsa-miR-3184-3p hsa-miR-1225-5p
hsa-miR-3152-3p hsa-miR-582-5p hsa-miR-3926 hsa-miR-6764-3p hsa-miR-5704 hsa-miR-627-3p hsa-miR-6821-5p hsa-miR-4722-5p hsa-miR-4697-5p hsa-miR-3675-5p hsa-miR-155-5p hsa-miR-4457 hsa-miR-7151-3p hsa-miR-892b hsa-miR-30e-3p hsa-miR-5687 hsa-miR-6872-3p hsa-miR-603 hsa-miR-6771-5p hsa-miR-7157-3p hsa-miR-26a-1-3p hsa-miR-3660 hsa-miR-6801-3p hsa-miR-654-3p hsa-miR-208b-3p
hsa-miR-3668 hsa-miR-7157-5p hsa-miR-6891-3p hsa-miR-4699-5p hsa-miR-6134 hsa-miR-93-5p hsa-miR-6890-5p hsa-miR-548az-3p hsa-miR-450a-2-3p hsa-miR-548c-3p hsa-miR-6782-5p hsa-miR-744-3p hsa-miR-370-3p hsa-miR-6089 hsa-miR-597-3p hsa-miR-3689b-3p hsa-miR-1976 hsa-let-7i-5p hsa-let-7f-2-3p hsa-miR-5000-3p hsa-miR-4501 hsa-miR-608 hsa-miR-98-5p hsa-miR-29b-3p hsa-miR-5581-3p
hsa-miR-6513-5p hsa-miR-4803
